# Abnormality Of The Scrotum

Organism: Homo sapiens
Source: Harmonizome dataset DisGeNET Gene-Disease Associations
Set type: disease
Association: gene-disease associations curated from genetic association studies
Measurement: genetic association by data aggregation from genome-wide association and other genetic association studies

Genes (13):
- MAP3K1 (mitogen-activated protein kinase kinase kinase 1)
- WT1 (WT1 transcription factor)
- SRY (sex determining region Y)
- SOX9 (SRY-box transcription factor 9)
- WWOX (WW domain containing oxidoreductase)
- NR5A1 (nuclear receptor subfamily 5 group A member 1)
- DMRT3 (doublesex and mab-3 related transcription factor 3)
- ACTB (actin beta)
- TMEM94 (transmembrane protein 94)
- NR0B1 (nuclear receptor subfamily 0 group B member 1)
- ZFPM2 (zinc finger protein, FOG family member 2)
- GATA4 (GATA binding protein 4)
- VAMP7 (vesicle associated membrane protein 7)

Link: https://www.disgenet.org/browser/0/1/0/C4025895
